# hsa-miR-559

Organism: Homo sapiens
Source: DIANA-TarBase v9

Targets supported by Luciferase Reporter Assay (1):
ERBB2
